HP_ABNORMAL_T_CELL_SUBSET_NUMBER
Homo sapiens, MSigDB 2026.2.Hs, Human Phenotype Ontology

Abnormal T cell subset number. Abnormal increase or decrease of absolute number (either count per volume or percentage of total lymphocytes) of any T cell subpopulation, commonly characterized as CD3+ lymphocytes, in the blood, compared to a reference range for a given sex and age-group. []

Exact source: HP:0025540

Members (99):
- AK2 (adenylate kinase 2)
- AP3B1 (adaptor related protein complex 3 subunit beta 1)
- ATM (ATM serine/threonine kinase)
- ATP6AP2 (ATPase H+ transporting accessory protein 2)
- BCL10 (BCL10 immune signaling adaptor)
- BCL11B (BCL11 transcription factor B)
- BLM (BLM RecQ like helicase)
- CARD11 (caspase recruitment domain family member 11)
- CARD9 (caspase recruitment domain family member 9)
- CASP10 (caspase 10)
- CASP8 (caspase 8)
- CD28 (CD28 molecule)
- CD3E (CD3 epsilon subunit of T-cell receptor complex)
- CD3G (CD3 gamma subunit of T-cell receptor complex)
- CD4 (CD4 molecule)
- CD40LG (CD40 ligand)
- CD8A (CD8 subunit alpha)
- CIITA (class II major histocompatibility complex transactivator)
- COPG1 (coat protein complex I subunit gamma 1)
- CTLA4 (cytotoxic T-lymphocyte associated protein 4)
- CTNNBL1 (catenin beta like 1)
- CTPS1 (CTP synthase 1)
- DCLRE1C (DNA cross-link repair 1C)
- DEF6 (DEF6 guanine nucleotide exchange factor)
- DIAPH1 (diaphanous related formin 1)
- DMRT2 (doublesex and mab-3 related transcription factor 2)
- DOCK8 (dedicator of cytokinesis 8)
- EPG5 (ectopic P-granules 5 autophagy tethering factor)
- EXTL3 (exostosin like glycosyltransferase 3)
- FAS (Fas cell surface death receptor)
- FASLG (Fas ligand)
- FOXN1 (forkhead box N1)
- FOXP3 (forkhead box P3)
- GATA2 (GATA binding protein 2)
- GUK1 (guanylate kinase 1)
- HLA-DPB1 (major histocompatibility complex, class II, DP beta 1)
- IKBKB (inhibitor of nuclear factor kappa B kinase subunit beta)
- IKZF2 (IKAROS family zinc finger 2)
- IL27RA (interleukin 27 receptor subunit alpha)
- IL2RA (interleukin 2 receptor subunit alpha)
- IL2RB (interleukin 2 receptor subunit beta)
- IL2RG (interleukin 2 receptor subunit gamma)
- IL7R (interleukin 7 receptor)
- IRF1 (interferon regulatory factor 1)
- IRF4 (interferon regulatory factor 4)
- ITK (IL2 inducible T cell kinase)
- ITPR3 (inositol 1,4,5-trisphosphate receptor type 3)
- IVNS1ABP (influenza virus NS1A binding protein)
- KDM6A (lysine demethylase 6A)
- KMT2D (lysine methyltransferase 2D)
- KNSTRN (kinetochore localized astrin (SPAG5) binding protein)
- LAT (linker for activation of T cells)
- LCK (LCK proto-oncogene, Src family tyrosine kinase)
- LCP2 (lymphocyte cytosolic protein 2)
- LEP (leptin)
- LEPR (leptin receptor)
- LIG1 (DNA ligase 1)
- MAGT1 (magnesium transporter 1)
- MAN2B2 (mannosidase alpha class 2B member 2)
- MAP3K14 (mitogen-activated protein kinase kinase kinase 14)
- MYC (MYC proto-oncogene, bHLH transcription factor)
- NCKAP1L (NCK associated protein 1 like)
- NHEJ1 (non-homologous end joining factor 1)
- NSMCE3 (NSE3 component of SMC5/6 complex)
- OTULIN (OTU deubiquitinase with linear linkage specificity)
- PGM3 (phosphoglucomutase 3)
- PIK3CD (phosphatidylinositol-4,5-bisphosphate 3-kinase catalytic subunit delta)
- PIK3CG (phosphatidylinositol-4,5-bisphosphate 3-kinase catalytic subunit gamma)
- PIK3R1 (phosphoinositide-3-kinase regulatory subunit 1)
- POLD1 (DNA polymerase delta 1, catalytic subunit)
- POLD3 (DNA polymerase delta 3, accessory subunit)
- POMP (proteasome maturation protein)
- PSMB9 (proteasome 20S subunit beta 9)
- PTCRA (pre T cell antigen receptor alpha)
- RAC2 (Rac family small GTPase 2)
- RAG1 (recombination activating 1)
- RAG2 (recombination activating 2)
- RASGRP1 (RAS guanyl releasing protein 1)
- RFX5 (regulatory factor X5)
- RFXANK (regulatory factor X associated ankyrin containing protein)
- RFXAP (regulatory factor X associated protein)
- RHOH (ras homolog family member H)
- RNF31 (ring finger protein 31)
- RNU6ATAC (RNA, U6atac small nuclear)
- RPA1 (replication protein A1)
- SASH3 (SAM and SH3 domain containing 3)
- SEC61A1 (SEC61 translocon subunit alpha 1)
- SMARCAL1 (SNF2 related chromatin remodeling annealing helicase 1)
- STN1 (STN1 subunit of CST complex)
- SYK (spleen associated tyrosine kinase)
- TCF3 (transcription factor 3)
- TNFRSF1B (TNF receptor superfamily member 1B)
- TOM1 (target of myb1 membrane trafficking protein)
- TOP2B (DNA topoisomerase II beta)
- UNC119 (unc-119 lipid binding chaperone)
- WAS (WASP actin nucleation promoting factor)
- WDR1 (WD repeat domain 1)
- WIPF1 (WAS/WASL interacting protein family member 1)
- ZAP70 (zeta chain of T cell receptor associated protein kinase 70)
